ECHS1 (Homo sapiens): relations recorded in curated interaction databases

ECHS1 interacts with AADAT (BioGRID) [PMID 31536960]; AARS2 (BioGRID) [PMID 34079125]; ABCC1 (BioGRID) [PMID 26344197]; ABHD14A (BioGRID) [PMID 22863883]; ACAA2 (BioGRID) [PMID 31536960]; ACAD9 (BioGRID) [PMID 32877691]; ACADM (BioGRID) [PMID 31536960]; ACOX1 (BioGRID) [PMID 31536960]; ADI1 (BioGRID) [PMID 26344197]; AGA (BioGRID) [PMID 31536960]; AGR2 (BioGRID) [PMID 30575818]; AHCYL1 (BioGRID) [PMID 26344197]; AKR1A1 (BioGRID) [PMID 26344197]; ALDH9A1 (BioGRID) [PMID 31536960]; ALDOA (BioGRID) [PMID 26344197]; ANLN (BioGRID) [PMID 31586073]; ANXA6 (BioGRID) [PMID 31536960]; ATG5 (IntAct) [PMID 17353931]; ATPAF2 (IntAct/BioGRID) [PMID 26186194, 28514442, 33961781]; AUH (BioGRID) [PMID 32877691]; AURKAIP1 (IntAct/BioGRID) [PMID 29568061]; BAG1 (BioGRID) [PMID 34428256]; BAG6 (IntAct/BioGRID) [PMID 26496610]; BAP1 (BioGRID) [PMID 35446349]; BAZ2B (BioGRID) [PMID 28878358].
ECHS1 interacts with BIRC3 (BioGRID) [PMID 30948266]; BRWD1 (BioGRID) [PMID 28878358]; BRWD3 (BioGRID) [PMID 28878358]; C1QBP (BioGRID) [PMID 32877691]; C8orf82 (BioGRID) [PMID 32877691]; CAMK2D (IntAct/BioGRID) [PMID 26186194, 28514442]; CAMK2G (BioGRID) [PMID 26186194]; CAPN1 (BIND/BioGRID/HPRD) [PMID 12358155, 22863883]; CCDC146 (BioGRID) [PMID 28878358]; CCDC90B (BioGRID) [PMID 32877691]; CDC42 (BioGRID) [PMID 31478661]; CDK7 (BioGRID) [PMID 36042349]; CFTR (IntAct) [PMID 29924966]; CHCHD1 (BioGRID) [PMID 32877691]; CHCHD4 (BioGRID) [PMID 31536960]; CLDN12 (IntAct/BioGRID) [PMID 21988832]; CLPP (BioGRID) [PMID 31056398, 32628020]; CMPK1 (BioGRID) [PMID 31536960]; CNDP2 (BioGRID) [PMID 22863883]; COX15 (BioGRID) [PMID 32877691]; COX4I1 (BioGRID) [PMID 26186194, 34079125]; COX8A (BioGRID) [PMID 34079125]; CRYZ (BioGRID) [PMID 32877691]; CS (BioGRID) [PMID 31536960, 32877691, 34079125]; CTBP1 (BioGRID) [PMID 26344197].
ECHS1 interacts with CUL7 (BioGRID) [PMID 24711643, 33961781]; CUL9 (BioGRID) [PMID 33961781]; CYP2E1 (IntAct/BioGRID) [PMID 21988832]; DBT (IntAct/BioGRID) [PMID 26186194, 28514442, 33961781]; DCAF6 (BioGRID) [PMID 36688959]; DCPS (BioGRID) [PMID 22863883, 29478914]; DDA1 (IntAct/BioGRID) [PMID 20562859]; DDX28 (BioGRID) [PMID 32877691]; DLD (IntAct/BioGRID) [PMID 29128334]; DNAJA3 (BioGRID) [PMID 33957083]; DNAJC15 (BioGRID) [PMID 33957083]; DNAJC19 (BioGRID) [PMID 33957083]; DNAJC28 (BioGRID) [PMID 33957083]; ECI1 (BioGRID) [PMID 31536960]; ECPAS (BioGRID) [PMID 28878358]; EIF1B (IntAct) [PMID 17353931]; EMC1 (BioGRID) [PMID 27342126]; ENO2 (BioGRID) [PMID 31536960]; EPB41 (IntAct/BioGRID) [PMID 17353931]; EPHA6 (IntAct/BioGRID) [PMID 35384245]; ERCC6 (BioGRID) [PMID 31722399]; EXD2 (BioGRID) [PMID 32877691]; EZH2 (BioGRID) [PMID 36517590]; FASTKD2 (BioGRID) [PMID 32877691]; FASTKD3 (IntAct) [PMID 20869947].
ECHS1 interacts with FASTKD5 (BioGRID) [PMID 32877691]; FH (BioGRID) [PMID 31536960]; FHIP1B (IntAct) [PMID 34882091]; FHIP2A (IntAct) [PMID 34882091]; FHIP2B (IntAct) [PMID 34882091]; FTSJ1 (IntAct) [PMID 17353931]; FXR1 (IntAct/BioGRID) [PMID 21653829]; FXR2 (IntAct/BioGRID) [PMID 21653829]; GABARAPL2 (IntAct) [PMID 17353931]; GATD3 (BioGRID) [PMID 32877691]; GFM1 (BioGRID) [PMID 32877691]; GFM2 (BioGRID) [PMID 32877691]; GH1 (IntAct) [PMID 17353931]; GINS3 (BioGRID) [PMID 22863883]; GOT1 (BioGRID) [PMID 31536960]; GRB2 (IntAct/BioGRID) [PMID 18230642, 18624398]; GRPEL1 (BioGRID) [PMID 31536960]; GRSF1 (BioGRID) [PMID 29395067, 32877691]; GSR (BioGRID) [PMID 31536960]; GSS (BioGRID) [PMID 22863883]; HERC1 (IntAct/BioGRID) [PMID 26186194, 28514442, 33961781]; HINT2 (BioGRID) [PMID 32877691]; HLA-B (IntAct) [PMID 17353931]; HMOX2 (BioGRID) [PMID 31536960]; HOOK2 (IntAct) [PMID 34882091].
ECHS1 interacts with HSCB (BioGRID) [PMID 33957083]; HSPA8 (BioGRID) [PMID 32687490]; HSPA9 (BioGRID) [PMID 22863883]; HSPD1 (IntAct/BioGRID) [PMID 29568061]; IDH1 (BioGRID) [PMID 31536960]; IKBKE (IntAct) [PMID 17353931]; IMMP1L (IntAct/BioGRID) [PMID 31617661]; IMMP2L (IntAct/BioGRID) [PMID 31617661]; ISYNA1 (BioGRID) [PMID 26344197]; ITPA (BioGRID) [PMID 26344197]; IVD (BioGRID) [PMID 31536960]; KAT2A (BioGRID) [PMID 28878358]; KIF14 (BioGRID) [PMID 31586073]; KIF23 (BioGRID) [PMID 31586073]; LAP3 (BioGRID) [PMID 31536960]; LONP1 (BioGRID) [PMID 32877691, 33961781]; LRPPRC (BioGRID) [PMID 32877691]; LRRK1 (IntAct/BioGRID) [PMID 24947832, 29513927]; LRRK2 (IntAct/BioGRID) [PMID 24510904, 24947832, 31046837]; MAP3K7 (IntAct/BioGRID) [PMID 32707033]; MAPT (IntAct) [PMID 35063084]; MCC (IntAct) [PMID 17353931]; MCFD2 (BioGRID) [PMID 31536960]; MCUB (BioGRID) [PMID 32877691]; MCUR1 (BioGRID) [PMID 32877691].
ECHS1 interacts with MDH2 (BioGRID) [PMID 32877691]; METTL15 (BioGRID) [PMID 32877691]; METTL17 (BioGRID) [PMID 32877691]; MGST3 (IntAct) [PMID 29568061]; MOV10 (BioGRID) [PMID 22658674]; MRM1 (BioGRID) [PMID 29568061]; MRPL11 (BioGRID) [PMID 32877691]; MRPL58 (BioGRID) [PMID 32877691]; MRPS12 (BioGRID) [PMID 32877691]; MRPS26 (BioGRID) [PMID 32877691]; MRRF (BioGRID) [PMID 32877691]; MTERF3 (BioGRID) [PMID 32877691]; MTG1 (BioGRID) [PMID 32877691]; MTG2 (BioGRID) [PMID 32877691]; MTIF2 (BioGRID) [PMID 32877691]; MTIF3 (BioGRID) [PMID 32877691]; MTNAP1 (BioGRID) [PMID 32877691]; MTRES1 (BioGRID) [PMID 32877691]; MTRF1 (BioGRID) [PMID 32877691]; MTRF1L (BioGRID) [PMID 32877691]; MTRFR (BioGRID) [PMID 32877691]; NEDD1 (IntAct/BioGRID) [PMID 26496610]; NGRN (BioGRID) [PMID 32877691]; NHERF1 (BioGRID) [PMID 22863883]; NR2C2 (BioGRID) [PMID 30463901].
ECHS1 interacts with NT5DC1 (BioGRID) [PMID 35831314]; NTRK1 (BioGRID) [PMID 25921289]; NXF1 (BioGRID) [PMID 22658674]; OAT (BioGRID) [PMID 31536960]; OTC (BioGRID) [PMID 32877691]; OXCT1 (BioGRID) [PMID 31536960]; PA2G4 (IntAct/BioGRID) [PMID 27173435]; PAK2 (IntAct) [PMID 17353931]; PARL (IntAct/BioGRID) [PMID 31617661]; PARP1 (BioGRID) [PMID 35013556]; PCBP1 (BioGRID) [PMID 26344197]; PDHA1 (BioGRID) [PMID 34079125]; PDK1 (IntAct/BioGRID) [PMID 29568061]; PFAS (BioGRID) [PMID 22863883]; PGD (BioGRID) [PMID 31536960]; PHOSPHO1 (IntAct/BioGRID) [PMID 28330616]; PJA2 (BioGRID) [PMID 35918402]; PLEKHA4 (BioGRID) [PMID 31091453]; PMPCA (BioGRID) [PMID 32877691]; PMPCB (BioGRID) [PMID 32877691]; PPIB (BioGRID) [PMID 26344197]; PPM1B (IntAct/BioGRID) [PMID 21988832]; PPP4R3B (BioGRID) [PMID 22863883]; PRKAB1 (IntAct) [PMID 17353931]; PRKCZ (IntAct/BioGRID) [PMID 32707033].
ECHS1 interacts with PRKN (BioGRID) [PMID 35256949]; PRRC2A (BioGRID) [PMID 28878358]; PSMB10 (BioGRID) [PMID 35271311]; PSMD1 (BioGRID) [PMID 28878358]; PSMD3 (BioGRID) [PMID 28878358]; RAB11FIP5 (BioGRID) [PMID 26344197]; RAF1 (BioGRID) [PMID 36244648]; RAP1A (BioGRID) [PMID 26344197]; RAP1GDS1 (BioGRID) [PMID 22863883]; RHOG (BioGRID) [PMID 31871319]; RIGI (BioGRID) [PMID 32513696]; RIPK2 (IntAct) [PMID 17353931]; RMND1 (BioGRID) [PMID 32877691]; RPUSD3 (BioGRID) [PMID 32877691]; RPUSD4 (BioGRID) [PMID 32877691]; S100A6 (BioGRID) [PMID 35831314]; SAV1 (IntAct) [PMID 22570112]; SERPINA1 (BioGRID) [PMID 21988832]; SH3BGRL3 (BioGRID) [PMID 31536960]; SH3RF2 (BioGRID) [PMID 28878358]; SIRT3 (BioGRID) [PMID 28878358]; SIRT4 (IntAct) [PMID 25525879]; SLC25A51 (BioGRID) [PMID 32877691]; SLIRP (BioGRID) [PMID 32877691]; SLMAP (IntAct/BioGRID) [PMID 30021884].
ECHS1 interacts with SMURF2 (IntAct) [PMID 18157088]; SND1 (IntAct/BioGRID) [PMID 27173435]; SSBP1 (BioGRID) [PMID 32877691]; STAT3 (IntAct) [PMID 23416296]; STXBP1 (BioGRID) [PMID 31536960]; SUCLG1 (BioGRID) [PMID 31536960]; SUCLG2 (BioGRID) [PMID 31536960]; SUMO3 (BioGRID) [PMID 26344197]; SURF1 (BioGRID) [PMID 32877691]; SYNCRIP (IntAct/BioGRID) [PMID 26496610]; TACO1 (BioGRID) [PMID 32877691]; TALDO1 (BioGRID) [PMID 26344197]; TBRG4 (BioGRID) [PMID 32877691]; TEFM (BioGRID) [PMID 32877691]; TF (BioGRID) [PMID 31536960]; TFAM (BioGRID) [PMID 32877691]; TFE3 (IntAct) [PMID 17353931]; TGM2 (BioGRID) [PMID 22863883]; TIMP2 (IntAct) [PMID 17353931]; TMEM70 (BioGRID) [PMID 32877691]; TNIK (IntAct) [PMID 17353931]; TNIP2 (BioGRID) [PMID 27609421]; TPD52L2 (BioGRID) [PMID 26344197]; TRAF6 (IntAct) [PMID 17353931]; TRAP1 (IntAct/BioGRID) [PMID 27173435, 31536960, 34079125].
ECHS1 interacts with TRIM25 (BioGRID) [PMID 29117863]; TRIM63 (IntAct) [PMID 18157088]; TRIM67 (BioGRID) [PMID 36215168]; TRMT61B (IntAct/BioGRID) [PMID 29568061]; TRUB2 (BioGRID) [PMID 32877691]; TSFM (BioGRID) [PMID 32877691]; TUFM (BioGRID) [PMID 32877691]; TXNRD2 (BioGRID) [PMID 31536960]; TYK2 (BioGRID) [PMID 31536960]; UBA1 (IntAct/BioGRID) [PMID 21988832]; UBA5 (BioGRID) [PMID 20562859]; UBE2N (IntAct/BioGRID) [PMID 27173435]; UBE2V1 (BioGRID) [PMID 22863883]; UCHL5 (BioGRID) [PMID 21800051]; USP14 (BioGRID) [PMID 22863883, 31740976]; USP15 (BioGRID) [PMID 26186194, 28276505]; VCL (BioGRID) [PMID 22863883]; VHL (IntAct) [PMID 17353931]; VWA8 (BioGRID) [PMID 32877691]; WDR87 (BioGRID) [PMID 28878358]; YARS2 (BioGRID) [PMID 31536960]; YEATS4 (IntAct/BioGRID) [PMID 26496610]; YPEL5 (IntAct/BioGRID) [PMID 27173435]; YWHAQ (BioGRID) [PMID 22863883]; YWHAZ (IntAct/BioGRID) [PMID 15161933, 22863883].
ECHS1 interacts with ZDHHC5 (IntAct) [PMID 31402609]; ZNF157 (IntAct/BioGRID) [PMID 30021884]; ZNG1B (IntAct/BioGRID/HPRD) [PMID 16169070]; ZRANB1 (BioGRID) [PMID 35944360].